lymphatic system disease
Mus musculus, Alliance of Genome Resources disease annotations

An immune system disease that is located in the lymphatic system.

Identifier: DOID:75
Synonyms: disease of lympoid system; disorder of lymphatic system; disorder of lymph node and lymphatics; disorder of lymphoid system; lymphangiopathy; lymphatic disease
Parent terms: is a immune system disease; is a Hemic and Lymphatic Diseases
Child terms with annotated genes: lymphatic system cancer (329); Hennekam syndrome (3); lymphoproliferative syndrome (477); filariasis (2); splenic disease (78); histiocytosis (22); lymphedema (22); thymus gland disease (3); Lymphatic Abnormalities (44); Lymphangiectasis (3); lymph node disease (31)
Further genes annotated only to more specific terms: 607
Evidence codes: IEA electronic annotation; TAS traceable author statement

Associated genes (131):
- Abca13 (ATP-binding cassette, sub-family A member 13): implicated via orthology, IEA based on ABCA13 (Hsa)
- Ackr1 (atypical chemokine receptor 1): marker via orthology, IEA based on ACKR1 (Hsa)
- Adam28 (a disintegrin and metallopeptidase domain 28): implicated via orthology, IEA based on ADAM28 (Hsa)
- Adgrb1 (adhesion G protein-coupled receptor B1): marker via orthology, IEA based on ADGRB1 (Hsa)
- Aicda (activation-induced cytidine deaminase): marker via orthology, IEA based on AICDA (Hsa)
- Arhgap5 (Rho GTPase activating protein 5): marker via orthology, IEA based on ARHGAP5 (Hsa)
- Asxl1 (ASXL transcriptional regulator 1): marker via orthology, IEA based on ASXL1 (Hsa)
- Axl (AXL receptor tyrosine kinase): marker via orthology, IEA based on AXL (Hsa)
- Bag1 (BCL2-associated athanogene 1): marker via orthology, IEA based on BAG1 (Hsa)
- Bambi (BMP and activin membrane-bound inhibitor): marker via orthology, IEA based on BAMBI (Hsa)
- Barhl2 (BarH like homeobox 2): marker via orthology, IEA based on BARHL2 (Hsa)
- Bcl2 (B cell leukemia/lymphoma 2): marker via orthology, IEA based on BCL2 (Hsa)
- Bik (BCL2-interacting killer): implicated via orthology, IEA based on BIK (Hsa)
- Birc5 (baculoviral IAP repeat-containing 5): marker via orthology, IEA based on BIRC5 (Hsa)
- Brd7 (bromodomain containing 7): marker via orthology, IEA based on BRD7 (Hsa)
- Bsg (basigin): marker via orthology, IEA based on BSG (Hsa)
- Btk (Bruton agammaglobulinemia tyrosine kinase): marker via orthology, IEA based on BTK (Hsa)
- Ca9 (carbonic anhydrase 9): marker via orthology, IEA based on CA9 (Hsa)
- Casp9 (caspase 9): implicated via orthology, IEA based on CASP9 (Hsa)
- Cav1 (caveolin 1, caveolae protein): marker via orthology, IEA based on CAV1 (Hsa)
- Cbl (Cbl proto-oncogene): marker via orthology, IEA based on CBL (Hsa)
- Cblb (Cbl proto-oncogene b): marker via orthology, IEA based on CBLB (Hsa)
- Ccnd2 (cyclin D2): marker via orthology, IEA based on CCND2 (Hsa)
- Ccne1 (cyclin E1): marker via orthology, IEA based on CCNE1 (Hsa)
- Ccr5 (C-C motif chemokine receptor 5): marker via orthology, IEA based on CCR5 (Hsa)
- Cd40 (CD40 antigen): implicated via orthology, IEA based on CD40 (Hsa)
- Cd44 (CD44 antigen): implicated via orthology, IEA based on CD44 (Hsa)
- Cdh1 (cadherin 1): marker via orthology, IEA based on CDH1 (Hsa)
- Cdkn1a (cyclin dependent kinase inhibitor 1A): marker via orthology, IEA based on CDKN1A (Hsa)
- Cdkn1b (cyclin dependent kinase inhibitor 1B): marker via orthology, IEA based on CDKN1B (Hsa)
- Clptm1l (CLPTM1-like): marker via orthology, IEA based on CLPTM1L (Hsa)
- Clu (clusterin): implicated via orthology, IEA based on CLU (Hsa)
- Comt (catechol-O-methyltransferase): implicated via orthology, IEA based on COMT (Hsa)
- Crp (C-reactive protein, pentraxin-related): implicated via orthology, IEA based on CRP (Hsa)
- Csf1r (colony stimulating factor 1 receptor): marker via orthology, IEA based on CSF1R (Hsa)
- Ctnna1 (catenin alpha 1): marker via orthology, IEA based on CTNNA1 (Hsa)
- Ctnnb1 (catenin beta 1): marker via orthology, IEA based on CTNNB1 (Hsa)
- Cxcl12 (C-X-C motif chemokine ligand 12): marker via orthology, IEA based on CXCL12 (Hsa)
- Cxcr4 (C-X-C motif chemokine receptor 4): marker via orthology, IEA based on CXCR4 (Hsa)
- Cycs (cytochrome c, somatic): implicated via orthology, IEA based on CYCS (Hsa)
- Ddr1 (discoidin domain receptor family, member 1): marker via orthology, IEA based on DDR1 (Hsa)
- Ddr2 (discoidin domain receptor family, member 2): implicated via orthology, IEA based on DDR2 (Hsa)
- Dnmt3b (DNA methyltransferase 3B): marker via orthology, IEA based on DNMT3B (Hsa)
- Ebag9 (estrogen receptor-binding fragment-associated gene 9): marker via orthology, IEA based on EBAG9 (Hsa)
- Ehmt2 (euchromatic histone lysine N-methyltransferase 2): marker via orthology, IEA based on EHMT2 (Hsa)
- Epha2 (Eph receptor A2): marker via orthology, IEA based on EPHA2 (Hsa)
- Ephb4 (Eph receptor B4): implicated via orthology, IEA based on ephb4a (Dre)
- Erbb2 (erb-b2 receptor tyrosine kinase 2): marker via orthology, IEA based on ERBB2 (Hsa)
- Erbb3 (erb-b2 receptor tyrosine kinase 3): marker via orthology, IEA based on ERBB3 (Hsa)
- Erbb4 (erb-b2 receptor tyrosine kinase 4): marker via orthology, IEA based on ERBB4 (Hsa)
- Fas (Fas cell surface death receptor): implicated via orthology, IEA based on FAS (Hsa)
- Fgf1 (fibroblast growth factor 1): marker via orthology, IEA based on FGF1 (Hsa)
- Fgfr2 (fibroblast growth factor receptor 2): implicated via orthology, IEA based on FGFR2 (Hsa)
- Foxa1 (forkhead box A1): marker via orthology, IEA based on FOXA1 (Hsa)
- Gpx3 (glutathione peroxidase 3): implicated via orthology, IEA based on GPX3 (Hsa)
- Hmgb1 (high mobility group box 1): marker via orthology, IEA based on Hmgb1 (Rno)
- Icam1 (intercellular adhesion molecule 1): marker via orthology, IEA based on ICAM1 (Hsa)
- Ier2 (immediate early response 2): implicated via orthology, IEA based on Ier2 (Rno)
- Il13 (interleukin 13): marker via orthology, IEA based on IL13 (Hsa)
- Il18 (interleukin 18): marker via orthology, IEA based on IL18 (Hsa)
- Iqsec1 (IQ motif and Sec7 domain 1): marker via orthology, IEA based on IQSEC1 (Hsa)
- Itgb1 (integrin beta 1 (fibronectin receptor beta)): marker via orthology, IEA based on ITGB1 (Hsa)
- Kmt2d (lysine (K)-specific methyltransferase 2D): marker via orthology, IEA based on KMT2D (Hsa)
- Lamc2 (laminin, gamma 2): marker via orthology, IEA based on LAMC2 (Hsa)
- Lgmn (legumain): implicated, TAS (Lgmn<tm1Ihn>) PMID:19106291
- Mir125a (microRNA 125a): marker via orthology, IEA based on MIR125A (Hsa)
- Mir152 (microRNA 152): marker via orthology, IEA based on MIR152 (Hsa)
- Mir155 (microRNA 155): marker via orthology, IEA based on MIR155 (Hsa)
- Mir187 (microRNA 187): marker via orthology, IEA based on MIR187 (Hsa)
- Mir196a-2 (microRNA 196a-2): implicated via orthology, IEA based on MIR196A2 (Hsa)
- Mir224 (microRNA 224): marker via orthology, IEA based on MIR224 (Hsa)
- Mir30a (microRNA 30a): marker via orthology, IEA based on MIR30A (Hsa)
- Mir335 (microRNA 335): marker via orthology, IEA based on MIR335 (Hsa)
- Mmp2 (matrix metallopeptidase 2): marker via orthology, IEA based on MMP2 (Hsa)
- Mmp3 (matrix metallopeptidase 3): implicated via orthology, IEA based on MMP3 (Hsa)
- Mmp9 (matrix metallopeptidase 9): marker via orthology, IEA based on MMP9 (Hsa)
- Msh2 (mutS homolog 2): marker via orthology, IEA based on MSH2 (Hsa)
- Mta1 (metastasis associated 1): marker via orthology, IEA based on MTA1 (Hsa)
- Muc1 (mucin 1, transmembrane): marker via orthology, IEA based on MUC1 (Hsa)
- Muc5ac (mucin 5, subtypes A and C, tracheobronchial/gastric): marker via orthology, IEA based on MUC5AC (Hsa)
- Nme1 (NME/NM23 nucleoside diphosphate kinase 1): marker via orthology, IEA based on NME1 (Hsa)
- Nme2 (NME/NM23 nucleoside diphosphate kinase 2): marker via orthology, IEA based on NME2 (Hsa)
- Nos3 (nitric oxide synthase 3, endothelial cell): implicated via orthology, IEA based on NOS3 (Hsa)
- Ogg1 (8-oxoguanine DNA-glycosylase 1): implicated via orthology, IEA based on OGG1 (Hsa)
- Pagr1a (PAXIP1 associated glutamate rich protein 1A): marker via orthology, IEA based on PAGR1 (Hsa)
- Pbp2 (phosphatidylethanolamine binding protein 2): marker via orthology, IEA based on PEBP1 (Hsa)
- Pdgfa (platelet derived growth factor, alpha): marker via orthology, IEA based on PDGFA (Hsa)
- Pdgfb (platelet derived growth factor subunit B): marker via orthology, IEA based on PDGFB (Hsa)
- Pdpk1 (3-phosphoinositide dependent protein kinase 1): marker via orthology, IEA based on PDPK1 (Hsa)
- Pdpn (podoplanin): marker via orthology, IEA based on PDPN (Hsa)
- Pebp1 (phosphatidylethanolamine binding protein 1): marker via orthology, IEA based on PEBP1 (Hsa)
- Pik3ca (phosphatidylinositol-4,5-bisphosphate 3-kinase catalytic subunit alpha): marker via orthology, IEA based on PIK3CA (Hsa)
- Pik3cb (phosphatidylinositol-4,5-bisphosphate 3-kinase catalytic subunit beta): marker via orthology, IEA based on PIK3CB (Hsa)
- Pou5f1 (POU domain, class 5, transcription factor 1): marker via orthology, IEA based on POU5F1 (Hsa)
- Pparg (peroxisome proliferator activated receptor gamma): marker via orthology, IEA based on PPARG (Hsa)
- Prex1 (phosphatidylinositol-3,4,5-trisphosphate-dependent Rac exchange factor 1): implicated via orthology, IEA based on PREX1 (Hsa)
- Pten (phosphatase and tensin homolog): marker via orthology, IEA based on PTEN (Hsa)
- Ptger2 (prostaglandin E receptor 2 (subtype EP2)): marker via orthology, IEA based on PTGER2 (Hsa)
- Ptgs2 (prostaglandin-endoperoxide synthase 2): marker via orthology, IEA based on PTGS2 (Hsa)
- Ptk2 (PTK2 protein tyrosine kinase 2): marker via orthology, IEA based on PTK2 (Hsa)
- Ptpn13 (protein tyrosine phosphatase, non-receptor type 13): marker via orthology, IEA based on PTPN13 (Hsa)
- Rbm10 (RNA binding motif protein 10): implicated via orthology, IEA based on RBM10 (Hsa)
- Rela (Rela proto-oncogene, NFKB subunit): marker via orthology, IEA based on RELA (Hsa)
- Ret (ret proto-oncogene): marker via orthology, IEA based on RET (Hsa)
- Rhoa (ras homolog family member A): marker via orthology, IEA based on RHOA (Hsa)
- Rictor (RPTOR independent companion of MTOR, complex 2): marker via orthology, IEA based on RICTOR (Hsa)
- Runx1 (runt related transcription factor 1): marker via orthology, IEA based on RUNX1 (Hsa)
- Skp2 (S-phase kinase-associated protein 2): marker via orthology, IEA based on SKP2 (Hsa)
- Slc7a5 (solute carrier family 7 (cationic amino acid transporter, y+ system), member 5): marker via orthology, IEA based on SLC7A5 (Hsa)
- Smad4 (SMAD family member 4): marker via orthology, IEA based on SMAD4 (Hsa)
- Smo (smoothened, frizzled class receptor): marker via orthology, IEA based on SMO (Hsa)
- Sncg (synuclein, gamma): marker via orthology, IEA based on SNCG (Hsa)
- Socs2 (suppressor of cytokine signaling 2): marker via orthology, IEA based on SOCS2 (Hsa)
- Socs3 (suppressor of cytokine signaling 3): marker via orthology, IEA based on SOCS3 (Hsa)
- Sod2 (superoxide dismutase 2, mitochondrial): marker via orthology, IEA based on SOD2 (Hsa)
- Sox2 (SRY (sex determining region Y)-box 2): marker via orthology, IEA based on SOX2 (Hsa)
- St14 (suppression of tumorigenicity 14 (colon carcinoma)): marker via orthology, IEA based on ST14 (Hsa)
- Stk11 (serine/threonine kinase 11): marker via orthology, IEA based on STK11 (Hsa)
- Tert (telomerase reverse transcriptase): marker via orthology, IEA based on TERT (Hsa)
- Timp1 (tissue inhibitor of metalloproteinase 1): marker via orthology, IEA based on TIMP1 (Hsa)
- Timp3 (tissue inhibitor of metalloproteinase 3): marker via orthology, IEA based on TIMP3 (Hsa)
- Timp4 (tissue inhibitor of metalloproteinase 4): marker via orthology, IEA based on TIMP4 (Hsa)
- Tlr4 (toll-like receptor 4): marker via orthology, IEA based on TLR4 (Hsa)
- Trp53 (transformation related protein 53): implicated via orthology, IEA based on TP53 (Hsa)
- Tsc2 (TSC complex subunit 2): marker via orthology, IEA based on TSC2 (Hsa)
- Ttr (transthyretin): marker via orthology, IEA based on TTR (Hsa)
- Tymp (thymidine phosphorylase): marker via orthology, IEA based on TYMP (Hsa)
- Vegfa (vascular endothelial growth factor A): marker via orthology, IEA based on VEGFA (Hsa)
- Vegfc (vascular endothelial growth factor C): marker via orthology, IEA based on VEGFC (Hsa)
- Vegfd (vascular endothelial growth factor D): marker via orthology, IEA based on VEGFD (Hsa)
- Wrap53 (WD repeat containing, antisense to Trp53): marker via orthology, IEA based on WRAP53 (Hsa)
